Set: dead eggs laid WBPhenotype:0000274
Species: Caenorhabditis elegans
Database: WormEnrichr library RNAi Phenotypes WormBase 2018
Set type: genes associated with a phenotype

Genes (82):
- ben-1 (Tubulin beta chain)
- tpxl-1 (TPX2 domain-containing protein)
- cmtr-1 (Cap-specific mRNA (nucleoside-2'-O-)-methyltransferase 1)
- tba-4 (Tubulin alpha chain)
- fbn-1 (EGF-like domain-containing protein)
- mrpl-10 (Large ribosomal subunit protein uL10m)
- plk-1 (Serine/threonine-protein kinase plk-1)
- F54C9.9 (Protein KRI1 homolog)
- cyc-2.1 (Cytochrome c 2.1)
- rpac-19 (putative DNA-directed RNA polymerases I and III subunit RPAC2)
- F30A10.9 (PIN domain-containing protein)
- rps-8 (Small ribosomal subunit protein eS8)
- skn-1 (BZIP domain-containing protein;Protein skinhead-1)
- elac-2 (Zinc phosphodiesterase ELAC protein 2 homolog;ribonuclease Z)
- F55F10.1 (Midasin;VWFA domain-containing protein)
- cpf-2 (RRM domain-containing protein)
- tbg-1 (Tubulin gamma chain)
- tin-9.2 (Mitochondrial import inner membrane translocase subunit Tim10B)
- act-1 (Actin-1)
- act-5 (Actin)
- act-2 (Actin-2)
- ubc-7 (putative ubiquitin-conjugating enzyme E2 7)
- cul-2 (Cullin-2)
- pold-2 (putative DNA polymerase delta small subunit)
- Y71G12B.30 (Serine/threonine-protein phosphatase)
- tag-335 (Mannose-1-phosphate guanylyltransferase catalytic subunit beta)
- hcp-6 (Condensin-2 complex subunit hcp-6)
- ptc-1 (Protein patched homolog 1;SSD domain-containing protein)
- prp-21 (uncharacterized protein)
- rpl-19 (Large ribosomal subunit protein eL19)
- ruvb-2 (RuvB-like 2)
- hsp-60 (Chaperonin homolog Hsp-60, mitochondrial;Heat shock protein 60)
- rbmx-2 (RRM domain-containing protein)
- hmg-3 (FACT complex subunit ssrp1-B)
- act-3 (Actin-3)
- dut-1 (dUTP diphosphatase)
- ajm-1 (Apical junction molecule;Apical junction molecule ajm-1)
- hmg-4 (FACT complex subunit SSRP1-A)
- exos-4.1 (Putative exosome complex component RRP41)
- mog-4 (putative pre-mRNA-splicing factor ATP-dependent RNA helicase mog-4)
- cpsf-4 (Cleavage and polyadenylation specificity factor subunit 4)
- cpar-1 (Histone H3-like centromeric protein cpar-1)
- tbb-2 (Tubulin beta-2 chain)
- sna-2 (Small Nuclear RNA (snRNA) Associated protein)
- utp-14 (Small-subunit processome)
- Y45F10D.7 (Small-subunit processome Utp21 domain-containing protein)
- stn-1 (Syntrophin-1)
- vab-10 (Calponin-homology (CH) domain-containing protein;GAR domain-containing protein;Microtubule-actin cross-linking factor 1;Nesprin-1;Spectrin beta chain)
- helq-1 (Helicase POLQ-like)
- Y39G10AR.9 (WD_REPEATS_REGION domain-containing protein)
- dyci-1 (WD_REPEATS_REGION domain-containing protein)
- ddx-23 (putative ATP-dependent RNA helicase DDX23)
- sor-1 (Sop-2-related protein 1)
- hsp-1 (Heat shock protein hsp-1)
- C27A2.12 (Histidine acid phosphatase)
- him-3 (HORMA domain-containing protein)
- nhr-61 (Nuclear hormone receptor family member nhr-61;Nuclear receptor)
- wdr-46 (WD repeat-containing protein 46)
- ify-1 (Securin-like protein)
- ril-1 (RNAi-Induced Longevity)
- F27C1.3 (Dauer Up-Regulated)
- tbb-1 (Tubulin beta chain)
- snap-1 (Alpha-soluble NSF attachment protein;C2H2-type domain-containing protein)
- rpt-5 (26S protease regulatory subunit 6A)
- tba-2 (Tubulin alpha-2 chain)
- ZC434.4 (Ribosomal RNA-processing protein 7 homolog)
- act-4 (Actin;Actin-4)
- rpl-22 (Large ribosomal subunit protein eL22)
- cdc-25.2 (M-phase inducer phosphatase;M-phase inducer phosphatase cdc-25.2)
- npp-9 (Nuclear Pore complex Protein)
- chaf-2 (CAF1B/HIR1 beta-propeller domain-containing protein)
- exos-9 (Exosome complex component RRP45)
- tba-1 (Tubulin alpha chain)
- mec-12 (Detyrosinated tubulin alpha-3 chain)
- klp-3 (Kinesin-like protein;Kinesin-like protein klp-3)
- mom-2 (Protein mom-2)
- T23D8.3 (Protein LTV1 homolog)
- R02F2.7 (Myb-binding protein 1A-like protein)
- ubq-1 (Ubiquitin-related)
- byn-1 (Cell adhesion protein byn-1)
- icp-1 (Inner centromere protein ARK-binding domain-containing protein)
- Y54E10A.10 (Ribosome production factor 2 homolog)
